# THAP9 (THAP domain containing 9)

Organism: Homo sapiens
Source: ChEA3, GTEx co-expression library
Content: the 300 genes whose expression follows the factor's most closely across GTEx samples

Co-expressed genes (300):
FXR1, MTNAP1, TRMT1L, PLAAT1, FAM220A, PCM1, COA8, SENP8, CDKL3, ZKSCAN2, CWC15, NRDC, ERCC4, USP2, CDNF, DYRK1B, RNF114, ZNF546, FAM181A-AS1, CEP350, DRG1, CIMAP1D, AFG1L, THUMPD3, IPO13,
DNAJC21, NKAPL, ART5, MCMDC2, CCDC197, AARSD1, USP25, MROH8, PIAS2, KLHL11, INCA1, POLR2D, SFMBT1, ZBED8L, CEP85, DCUN1D1, CRAT, KTN1, GBX1, NDUFAF7, IPO5, FAM222B, CUL2, MRPS15, NEK10,
HIRIP3, CUL1, CUL3, GKAP1, ZNF569, PPM1J, CCDC121, FAF1, NBR1, PRKAR2A-AS1, SPATA24, NGLY1, MTPAP, MKRN2, GDF9, ATG9A, FAM222A-AS1, POPDC1-AS1, DNAJC28, CEP85L, GLRX2, PKD2L2, CFAP61, CSPP1, CCDC91,
AGBL3, NDUFV2-AS1, ATP23, TLK2, NPHP1, CATSPER3, MFF, SETD9, AGBL1-AS1, ATP1A4, FUZ, RAD17, PSME4, CFAP46, ATP8B5P, NEK4, OTUD4, IFT88, AMFR, ZBTB44, COPS3, BOLL, POMT2, SMIM2-IT1, BLTP3A,
SLC35G3, ZCWPW2, FAM227B, IFT70A, LIPT2, PJVK, LIAS, MAST2, DCAF1, BRAP, ART3, XRRA1, YPEL1, ATP6V1E2, ZNF473, NUP88, ZSCAN29, UBFD1, FMC1, ZBTB20, PTCD3, ALKBH5, SENP2, HDIP1, SPATA25,
ELP5, LCA5L, GID4, C10orf88, ZMYND12, ZC2HC1C, ABHD1, RNF157-AS1, CXorf58, DHX57, KIAA0586, DCAF6, ZFP91, CLTCL1, C19orf44, NAA30, TEX30, POLRMT, DUSP13B, ADNP-AS1, GRK4, IFTAP, ESCO1, GIGYF2, PTOV1-AS1,
TIMM50, MISFA, SAC3D1, FBXO25, ZRANB3, MEIOC, C2orf42, POLR1HASP, ZNF433, CCDC117, C16orf95, KIF9, TPP2, WDR62, IFT74, ZC3HC1, GTF2A2, SETD3, CCDC63, CTAGE7P, EIF4G3, ST3GAL3, LRIF1, DNAJB7, STK11,
DPY19L2P3, TTBK2, STAG3, USP6, BUD23, PRKAR2A, PSMA6, LINC02175, LRTOMT, DMAC2L, DDX20, CCDC126, KIF24, C1orf56, AURKAIP1, FBXW10, ZFAND4, MLF1, CCDC7, NTMT1, SPATA7, HDGFL2, HSF2, PGP, NRAV,
ZNF507, CATSPERE, NDUFAF3, BSN-DT, AK9, ZFAND6, GARIN5A, FBXW5, C12orf60, ABCA17P, SCCPDH, ALKBH7, RNF32, PDCD2L, GLIPR1L2, MRPL36, PIH1D2, SBNO1, ALKBH3-AS1, PKDREJ, STKLD1, KATNA1, WDR53, ZNF565, IFT22,
YBX1, UBE3A, BAG6, SWT1, KPNA3, PMS1, SWI5, RUVBL2, MROH5, LIAT1, PIPSL, MORN2, COIL, AURKC, CATSPER4, TMEM201, TSGA10, LRRC52, CEP63, RCOR3, CCDC87, QRICH2, TUBG1, METTL22, FAM229B,
HOMEZ, RGPD3, CNOT4, ZNF555, ERVW-1, SRRM2-AS1, FAM181A, CETN3, SLC35E4, CEP76, HSPA1L, AMZ2, NAA35, CCSER2, RAD9B, KDM4D, EFCAB6, ATXN7L2, SPESP1, RGMB-AS1, LRRIQ3, WBP2NL, TPRKB, YBEY, ZSCAN5A,
PACRGL, ZNHIT2, TMEM38B, DPEP2NB, ZC3H14, CCT6B, IHO1, COPS5, SNUPN, BTBD1, GPS2, ST7-OT4, PIWIL2, ADO, FAM53A, C9orf43, SRRM5, PFN4, PPM1G, RPUSD3, FAM186B, CENPS, RNFT1, PCYT2, TEX56P
